Organism: Homo sapiens
Source: DISEASES (Jensen lab), knowledge channel; confidence from 1 to 5

Genes annotated directly: confidence 5, MedlinePlus (5):
ARHGAP32, NRGN, BSX, ETS1, FLI1

Term: Jacobsen Syndrome
A chromosomal deletion syndrome that is characterized by growth retardation, psychomotor retardation, distinctive facial features, skeletal abnormalities, and isoimmune thrombocytopenia that has material basis in deletion of terminal chromosome 11q.
Identifier: DOID:0111723
Synonyms: 11q23 deletion disorder; 11q deletion disorder; 11q deletion syndrome; 11q terminal deletion disorder; chromosome 11q deletion syndrome; Jacobsen distal 11q deletion syndrome
Parent terms: is a chromosomal deletion syndrome; is a thrombocytopenia
